Organism: Homo sapiens
Source: Probes & Drugs

Targets (7):
- MMP1 (matrix metallopeptidase 1): biochemical pActivity 5.22
- MMP13 (matrix metallopeptidase 13): biochemical pActivity 8.1
- MMP14 (matrix metallopeptidase 14): biochemical pActivity 6.62
- MMP2 (matrix metallopeptidase 2): biochemical pActivity 8.4
- MMP3 (matrix metallopeptidase 3): biochemical pActivity 8.15
- MMP7 (matrix metallopeptidase 7): biochemical pActivity 5.14
- MMP9 (matrix metallopeptidase 9): biochemical pActivity 5.1

Compound: PD 166793
